Organism: Homo sapiens
Source: Rat Genome Database disease ontology annotations
Evidence codes: EXP inferred from experiment; IAGP association of genotype and phenotype

Genes annotated directly (2):
- HYCC1 (hyccin PI4KA lipid kinase complex subunit 1): IAGP from ClinVar PMID:16951682
- EDA (ectodysplasin A): EXP from CTD; IAGP from ClinVar; IAGP from OMIM; 8 more

Disease: Selective Tooth Agenesis, X-Linked, 1
Identifier: DOID:9000986
Synonyms: Hypodontia-Oligodontia, X-Linked, 1; STHAGX1
Parent terms: is a tooth agenesis; is a X-linked monogenic disease
